ERBB2-EGFR signaling pathway
Sus scrofa, Gene Ontology annotations

The series of molecular signals initiated by binding of a ligand to an epidermal growth factor receptor (EGFR/ERBB1) on the surface of a cell, followed by transmission of the signal by a heterodimeric complex of ERBB2 and EGFR. ERBB2, which does not bind any known ligand, is activated through formation of a heterodimer with another ligand-activated ERBB family member such as EGFR.

Identifier: GO:0038134
Synonyms: EGFR-HER2 signaling pathway; ERBB2-EGFR signalling pathway
Parent terms: is a epidermal growth factor receptor signaling pathway; is a ERBB2 signaling pathway
Aspect: biological process
Evidence codes: IEA electronic annotation

Genes annotated directly: involved in, IEA (6):
EGFR TGFA HBEGF EGF EREG ERBB2
